# negative regulation of actin filament depolymerization

Organism: Homo sapiens
Source: Gene Ontology annotations
Aspect: biological process
Evidence codes: IBA biological aspect of ancestor; IDA direct assay; IEA electronic annotation; ISS sequence or structural similarity

Any process that stops, prevents, or reduces the frequency, rate or extent of actin depolymerization.

Genes annotated directly (5):
- PLEKHH2 (pleckstrin homology, MyTH4 and FERM domain containing H2): involved in, ISS; IBA; IEA
- PIK3CA (phosphatidylinositol-4,5-bisphosphate 3-kinase catalytic subunit alpha): involved in, ISS (part of response to muscle stretch); IEA
- LIMA1 (LIM domain and actin binding 1): involved in, IDA PMID:12566430
- SWAP70 (switching B cell complex subunit SWAP70): involved in, IEA
- CFL1 (cofilin 1): involved in, IEA

Further genes annotated to more specific terms (27):
- SVIL (supervillin)
- LMOD2 (leiomodin 2)
- ADD2 (adducin 2)
- TWF1 (twinfilin actin binding protein 1)
- TWF2 (twinfilin actin binding protein 2)
- TMOD4 (tropomodulin 4)
- TMOD2 (tropomodulin 2)
- GSN (gelsolin)
- CAPG (capping actin protein, gelsolin like)
- CAPZB (capping actin protein of muscle Z-line subunit beta)
- VIL1 (villin 1)
- VILL (villin like)
- ADD1 (adducin 1)
- CAPZA2 (capping actin protein of muscle Z-line subunit alpha 2)
- SCIN (scinderin)
- FLII (FLII actin remodeling protein)
- RDX (radixin)
- ADD3 (adducin 3)
- CAPZA3 (capping actin protein of muscle Z-line subunit alpha 3)
- EPS8 (EGFR pathway substrate 8, signaling adaptor)
- LMOD3 (leiomodin 3)
- TMOD1 (tropomodulin 1)
- LMOD1 (leiomodin 1)
- CAPZA1 (capping actin protein of muscle Z-line subunit alpha 1)
- TMOD3 (tropomodulin 3)
- AVIL (advillin)
- TRIOBP (TRIO and F-actin binding protein)

Identifier: GO:0030835
Synonyms: actin filament stabilization; down regulation of actin filament depolymerization; down-regulation of actin filament depolymerization; downregulation of actin filament depolymerization; negative regulation of actin depolymerization
Parent terms: is a regulation of actin filament depolymerization; is a negative regulation of cytoskeleton organization; is a negative regulation of protein depolymerization; is a negative regulation of supramolecular fiber organization
Regulates: negatively regulates actin filament depolymerization
Child terms with annotated genes: actin filament capping (27)
